Organism: Homo sapiens
Source: Harmonizome dataset CTD Gene-Chemical Interactions
Set type: chemical
Association: gene-chemical associations by manual literature curation
Measurement: association by literature curation

Genes (7):
COL18A1, PTGS2, PTGS1, VEGFA, VWF, NFKBIA, EGF

Gene set: allylpyrocatechol
Link: http://ctdbase.org/detail.go?type=chem&acc=C523074
